Organism: Mus musculus
Source: Gene Ontology annotations
Aspect: biological process
Evidence codes: IEA electronic annotation; IGI genetic interaction; IMP mutant phenotype; ISO sequence orthology

Genes annotated directly (7):
- Il33 (interleukin 33): involved in, IGI with Apoe PMID:18268038
- Adtrp (androgen dependent TFPI regulating protein): involved in, IEA; ISO
- Rabgef1 (RAB guanine nucleotide exchange factor (GEF) 1): acts upstream of or within, IMP (negatively regulates leukocyte migration) PMID:16533754
- Adora1 (adenosine A1 receptor): acts upstream of or within, IGI with Ada (negatively regulates leukocyte migration) PMID:15630442
- Hoxa7 (homeobox A7): involved in, IEA; ISO
- Ada (adenosine deaminase): acts upstream of or within, IGI with Adora3 (negatively regulates leukocyte migration) PMID:15240734; IMP (negatively regulates leukocyte migration) PMID:15240734; IGI with Adora1 (negatively regulates leukocyte migration) PMID:15630442; IMP (negatively regulates leukocyte migration) PMID:15630442
- Gdf15 (growth differentiation factor 15): involved in, IMP PMID:21516086

Further genes annotated to more specific terms (45):
Abr, AI182371, Akt1, Apod, Bcr, C5ar2, Ccl2, Ccl21a, Ccl21b, Ccl25, Ccl28, Ccn3, Cd200, Cd200r1, Cd300a, Cd69, Cxcl12, Cyp19a1, Dpp4, Dusp1, Emilin1, Gcsam, Gpr18, Grem1, Hc,
Ifnb1, Il27ra, Klrk1, Lrch1, Mia3, Mif, Mmp28, Nbl1, Padi2, Plcb1, Ptger2, Ptger4, Rin3, Ripor2, Sell, Slamf8, Slit2, Stap1, Tnfaip6, Wasl

GO term: negative regulation of leukocyte migration
Any process that stops, prevents, or reduces the frequency, rate, or extent of leukocyte migration.
Identifier: GO:0002686
Synonyms: down regulation of leukocyte migration; down-regulation of leukocyte migration; downregulation of leukocyte migration; negative regulation of immune cell migration; negative regulation of leucocyte migration
Parent terms: is a negative regulation of immune system process; is a regulation of leukocyte migration; is a negative regulation of cell migration
Regulates: negatively regulates leukocyte migration
Child terms with annotated genes: negative regulation of leukocyte chemotaxis (20); negative regulation of cellular extravasation (11); negative regulation of mononuclear cell migration (31); negative regulation of neutrophil migration (5); negative regulation of eosinophil migration (2)
